cardiofaciocutaneous syndrome 2
Homo sapiens, Alliance of Genome Resources disease annotations

A cardiofaciocutaneous syndrome that has material basis in heterozygous mutation in the KRAS gene on chromosome 12p12.1.

Identifier: DOID:0111461
Synonyms: CFC2
Parent terms: is a autosomal dominant disease; is a cardiofaciocutaneous syndrome
Evidence codes: IAGP association of genotype and phenotype

Associated genes (1):
- KRAS (KRas proto-oncogene, GTPase): implicated, IAGP
